Disease: cervix uteri carcinoma in situ
Species: Mus musculus
Database: Alliance of Genome Resources disease annotations
Description: An uterus carcinoma in situ that is located in the uterine cervix.
Identifier: DOID:8991
Synonyms: carcinoma in situ of cervix; carcinoma in situ of uterine cervix; carcinoma of cervix stage 0; cervical intraepithelial neoplasia; Cervical Intraepithelial Neoplasia, Grade III; cervical intraepithelial neoplasia grade III with severe dysplasia
Parent terms: is a Uterine Cervical Neoplasms; is a uterus carcinoma in situ
Evidence codes: IEA electronic annotation

Associated genes (47):
- Adam9 (ADAM metallopeptidase domain 9): marker via orthology, IEA based on ADAM9 (Hsa)
- Bcl2 (B cell leukemia/lymphoma 2): marker via orthology, IEA based on BCL2 (Hsa)
- Brca1 (breast cancer 1, early onset): implicated via orthology, IEA based on BRCA1 (Hsa)
- Cadm1 (cell adhesion molecule 1): marker via orthology, IEA based on CADM1 (Hsa)
- Ccnd1 (cyclin D1): marker via orthology, IEA based on CCND1 (Hsa)
- Ccne1 (cyclin E1): marker via orthology, IEA based on CCNE1 (Hsa)
- Ccng1 (cyclin G1): marker via orthology, IEA based on CCNG1 (Hsa)
- Cd274 (CD274 antigen): marker via orthology, IEA based on CD274 (Hsa)
- Cd46 (CD46 antigen, complement regulatory protein): marker via orthology, IEA based on CD46 (Hsa)
- Cdh1 (cadherin 1): implicated via orthology, IEA based on CDH1 (Hsa)
- Cdk4 (cyclin dependent kinase 4): marker via orthology, IEA based on CDK4 (Hsa)
- Cdkn1a (cyclin dependent kinase inhibitor 1A): marker via orthology, IEA based on CDKN1A (Hsa)
- Cdkn1b (cyclin dependent kinase inhibitor 1B): marker via orthology, IEA based on CDKN1B (Hsa)
- Cdkn2a (cyclin dependent kinase inhibitor 2A): marker via orthology, IEA based on CDKN2A (Hsa)
- Cdkn2b (cyclin dependent kinase inhibitor 2B): marker via orthology, IEA based on CDKN2A (Hsa), CDKN2B (Hsa); IEA based on CDKN2A (Hsa) | implicated via orthology, IEA based on CDKN2A (Hsa)
- Csf1r (colony stimulating factor 1 receptor): marker via orthology, IEA based on CSF1R (Hsa)
- Ctnna1 (catenin alpha 1): marker via orthology, IEA based on CTNNA1 (Hsa)
- Dlg1 (discs large MAGUK scaffold protein 1): marker via orthology, IEA based on DLG1 (Hsa)
- Fasl (Fas ligand): marker via orthology, IEA based on FASLG (Hsa)
- H2-Eb1 (histocompatibility 2, class II antigen E beta): implicated via orthology, IEA based on HLA-DRB1 (Hsa)
- H2-Eb2 (histocompatibility 2, class II antigen E beta2): implicated via orthology, IEA based on HLA-DRB1 (Hsa)
- Hdac1 (histone deacetylase 1): marker via orthology, IEA based on HDAC1 (Hsa)
- Hdac2 (histone deacetylase 2): marker via orthology, IEA based on HDAC2 (Hsa)
- Hdac6 (histone deacetylase 6): marker via orthology, IEA based on HDAC6 (Hsa)
- Igfbp3 (insulin-like growth factor binding protein 3): marker via orthology, IEA based on IGFBP3 (Hsa)
- Il1b (interleukin 1 beta): implicated via orthology, IEA based on IL1B (Hsa)
- Mgp (matrix Gla protein): marker via orthology, IEA based on MGP (Hsa)
- Mlh1 (mutL homolog 1): marker via orthology, IEA based on MLH1 (Hsa)
- Mmp2 (matrix metallopeptidase 2): marker via orthology, IEA based on MMP2 (Hsa)
- Msh2 (mutS homolog 2): marker via orthology, IEA based on MSH2 (Hsa)
- Pdcd1 (programmed cell death 1): marker via orthology, IEA based on PDCD1 (Hsa)
- Phb1 (prohibitin 1): marker via orthology, IEA based on PHB1 (Hsa)
- Pten (phosphatase and tensin homolog): marker via orthology, IEA based on PTEN (Hsa)
- Ptgs2 (prostaglandin-endoperoxide synthase 2): marker via orthology, IEA based on PTGS2 (Hsa)
- Rb1 (RB transcriptional corepressor 1): marker via orthology, IEA based on RB1 (Hsa)
- Rela (Rela proto-oncogene, NFKB subunit): marker via orthology, IEA based on RELA (Hsa)
- Skp2 (S-phase kinase-associated protein 2): marker via orthology, IEA based on SKP2 (Hsa)
- Srsf1 (serine and arginine-rich splicing factor 1): marker via orthology, IEA based on SRSF1 (Hsa)
- Stat3 (signal transducer and activator of transcription 3): marker via orthology, IEA based on STAT3 (Hsa)
- Tert (telomerase reverse transcriptase): marker via orthology, IEA based on TERT (Hsa)
- Thrb (thyroid hormone receptor beta): implicated via orthology, IEA based on THRB (Hsa)
- Tlr9 (toll-like receptor 9): marker via orthology, IEA based on TLR9 (Hsa)
- Top2a (topoisomerase (DNA) II alpha): marker via orthology, IEA based on TOP2A (Hsa)
- Trp63 (transformation related protein 63): marker via orthology, IEA based on TP63 (Hsa)
- Trp73 (transformation related protein 73): marker via orthology, IEA based on TP73 (Hsa)
- Vegfa (vascular endothelial growth factor A): marker via orthology, IEA based on VEGFA (Hsa)
- Xiap (X-linked inhibitor of apoptosis): marker via orthology, IEA based on XIAP (Hsa)
